Organism: Homo sapiens
Source: ChEA3 tissue library, ovary
Content: genes co-expressed with the factor in samples of this tissue

Co-expressed genes (300):
KCNJ2, LPAR4, HEPACAM, GPM6A, NCALD, RPSAP48, PAQR7, GBP1P1, SLC25A48, GDPGP1, LRRC69, MLLT3, KCNJ3, RP11-617J18.1, ZPR1, ORC4, FTO, PSG2, SLITRK5, PLEKHA3, RP11-38O23.4, SULT1B1, RP11-354K4.1, TRIM22, SLC71A3P,
MTRFR, CHMP3, MDM4, PRRG3, GEMIN6, CKAP2L, RP1-296G17.3, TMEM45A, KLHL33, TLCD2, NEUROD1, KPNA5, SLC18A1, TMEM182, RPP14, ATAD3C, TAS2R39, SCGB3A2, HYCC2, RPS6KA6, AC091493.1, SHOX, SLC4A1, CA6, CFAP54,
CACNA1D, ZNF670-ZNF695, C4orf36, RPL32P3, CELF5, CCDC90B, BTN3A2, ATP7B, NPFFR1, NME7, CD300E, MORC4, TMEM212, RAB12, AKR1B1P1, CRIPTO3, RP11-10O17.1, NDUFV3, KLLN, CXCL14, GRAMD4P3, CACNA1A, TBCK, BCL7B, PGBD4,
RP11-308D16.2, DRC11, MAN1C1, ZNF726, DNAAF1, DPPA4, TBR1, EMCN, TCTN1, CLN3, MYT1L, RP11-44M6.3, SPP2, BCL6, MPHOSPH9, WHAMMP3, KB-1980E6.2, WDPCP, PNPO, TAS2R31, GNAT2, INO80C, TMEM78, ZNF589, ZNF66,
ZNF662, APOBEC3C, MARCKSL1P2, BTBD7P1, EI24, CCT3, ATXN3, CD3G, HOXB13, CABP4, EFHD2, PPM1N, AKR1B1P2, CDKL1, CEP43, USP33, SLC38A6, KDM3A, CCDC121, CA5A, HTN1, ATAT1, ZNF383, AC000367.1, NANOG,
ZNF766, NADK2, NEDD4, CFLAR, RPGRIP1L, CFAP251, TUBE1, FGD5P1, PACRGL, CROCCP3, RSKR, FAT2, PRR19, CDC73, BLOC1S1, RP11-47I22.4, SINHCAFP3, KIN, PCNX2, CLIC4P1, ALG14, KCNB1, MARK3P1, MECOM, CTC-479C5.12,
ZNF221, DR1, FAM241A, TBC1D8B, RP4-701O16.5, BNIP3P41, PRR27, CTD-2049O17.1, ZNF891, ACBD7, ZNF26, C10orf143, ZNF750, ZNF397, RP11-434C1.6, DSC2, ZNF814, FOXL2NB, MSX1, NEUROD2, CNOT2, RASGRP3, GABPB2, METTL2B, TDRD12,
TMEM239, ZNF101, CA1, ADAM29, PCDHGA9, ALG11, RP3-525L6.2, GLB1L3, FRK, ODF2L, CLEC7A, RP11-15G8.1, AC009299.4, EYS, RP11-362F19.2, NICN1, DELEC1, PCDHGA10, ADAM32, PSPN, SLC24A1, PTPN18, ZBTB8A, LST1, CFAP97D1,
GAPDHP27, ZFAND4, FSD2, BTBD18, LCN15, FNBP4, AC019109.1, SPMIP8, SEC14L6, SAXO5, COL28A1, OR2W5, SLFN12L, NPAP1P3, PARP15, RP11-353H3.1, DLEU7, RRN3P3, CRIPTOP6, CR1, AC005752.10, PCDHB1, DPY19L2P2, OR2G3, RP3-514P16.1,
ZC3H11D, AC073065.3, TGM3, SSTR2, AL136097.1, ASZ1, C3orf70, PKNOX2, HMGB3P24, CHCHD3, GCM1, AL023806.1, GPR22, ZNF70, MTND5P10, ZNF566, FBXO40, ETFBKMT, PNN, ATG7, SHPRH, RP1-217P22.2, SIGLEC10, CHD5, FAM162B,
RP4-673D20.3, CEACAMP2, LAMB4, FUT2, GABRA3, CH17-64J14.4, DROSHA, RP11-266L9.1, HMGB3P19, RPS20P4, CELF4, RP5-994D16.12, BCL2L14, SCD5, AC066615.1, LYPD4, SPCS2P3, PLEKHM1P1, RAD51D, NPM1P14, TPTEP1, ZNF549, FPR2, CYP3A43, ZNF767P,
GSG1, HTATSF1P1, CSNK1E, SETD6, SHISA9, OR52B5P, MORN3, RP11-437B10.1, OR7G1, PSMB7P1, CSNK1A1, HTN3, SLC25A45, SPATA31G1, RP11-166J5.1, RP11-692C23.1, LRRC34, ZNF713, HNRNPA1P24, KDELR1, GON4L, RP4-535B20.2, PCDHGA8, RP11-307A17.2, PTCH2

Transcription factor: ZNF302 (zinc finger protein 302)
